abnormal olfactory sensory neuron morphology
Mus musculus, Mouse Genome Informatics, Mammalian Phenotype annotations of single-gene genotypes

any structural anomaly of the neurons in the olfactory epithelium that are activated by specific odorants

Identifier: MP:0006092
Synonyms: abnormal olfactory neuron morphology; abnormal olfactory receptor neuron morphology
Parent terms: is a abnormal chemoreceptor morphology; is a abnormal olfactory epithelium morphology
Child terms with annotated genes: abnormal olfactory receptor morphology (2); decreased olfactory sensory neuron number (2)

Genes whose perturbation gives this phenotype (23):
- Ascl1 (achaete-scute family bHLH transcription factor 1): Ascl1<tm1And>/Ascl1<tm1And> PMID:8221886
- Atf5 (activating transcription factor 5): Atf5<tm1Mrgr>/Atf5<tm1Mrgr> PMID:23090999; Atf5<tm1(KOMP)Vlcg>/Atf5<tm1(KOMP)Vlcg> PMID:24120133
- Bbs1 (Bardet-Biedl syndrome 1): Bbs1<Gt1Nk>/Bbs1<Gt1Nk> PMID:15322545
- Bbs4 (Bardet-Biedl syndrome 4): Bbs4<Gt1Nk>/Bbs4<Gt1Nk> PMID:15322545
- Casp3 (caspase 3): Casp3<tm1Dsp>/Casp3<tm1Dsp> PMID:15156583
- Cckar (cholecystokinin A receptor): Cckar<tm1Kpn>/Cckar<tm1Kpn> PMID:18305161
- Cetn2 (centrin 2): Cetn2<tm1.1Wbae>/Y PMID:24790208
- Chd7 (chromodomain helicase DNA binding protein 7): Chd7<Gt(S20-7E1)Sor>/Chd7<+> PMID:19279158
- Chl1 (cell adhesion molecule L1-like): Chl1<tm1Mtg>/Chl1<tm1Mtg> PMID:12391163
- Cnga2 (cyclic nucleotide gated channel alpha 2): Cnga2<tm1Reed>/Cnga2<+> PMID:11257220
- Ebf2 (early B cell factor 2): Ebf2<tm2.1(Zfp423)Reed>/Ebf2<+> PMID:17521568; Ebf2<tm2.1(Zfp423)Reed>/Ebf2<+> PMID:23035080
- Fezf1 (Fez family zinc finger 1): Fezf1<tm1Hibi>/Fezf1<tm1Hibi> PMID:16540508; Fezf1<tm1.1Bche>/Fezf1<tm1.1Bche> PMID:21452247; Fezf1<tm1Taku>/Fezf1<tm1Taku> PMID:19479999
- Fst (follistatin): Fst<tm1Zuk>/Fst<tm1Zuk> PMID:12546816
- Gdf11 (growth differentiation factor 11): Gdf11<tm1Clf>/Gdf11<tm1Clf> PMID:12546816
- Gsx2 (GS homeobox 2): Gsx2<tm1Ssp>/Gsx2<tm1Ssp> PMID:19208224
- H2bc21 (H2B clustered histone 21): H2bc21<tm1Dlc>/H2bc21<tm1Dlc> PMID:23240083
- Lgals1 (lectin, galactose binding, soluble 1): Lgals1<tm1Rob>/Lgals1<tm1Rob> PMID:8873770
- Npc1 (NPC intracellular cholesterol transporter 1): Npc1<m1N>/Npc1<m1N> PMID:24391715
- Npy1r (neuropeptide Y receptor Y1): Npy1r<tm1.1Wpg>/Npy1r<tm1.1Wpg> PMID:18305161
- Npy2r (neuropeptide Y receptor Y2): Npy2r<tm1.1Hhz>/Npy2r<tm1.1Hhz> PMID:18305161
- Nxnl2 (nucleoredoxin-like 2): Nxnl2<tm1.2Tlev>/Nxnl2<tm1.2Tlev> PMID:22343139
- Or2b4 (olfactory receptor family 2 subfamily B member 4): Or2b4<tm4Mom>/Or2b4<tm4Mom> PMID:19923288; Or2b4<tm5(cre)Mom>/Or2b4<+> PMID:23688909; Or2b4<tm3Mom>/Or2b4<+> PMID:23688909
- Zeb1 (zinc finger E-box binding homeobox 1): Zeb1<Tw>/Zeb1<Tw> PMID:11776395

Further genes annotated to more specific terms (2):
- B3gnt2 (UDP-GlcNAc:betaGal beta-1,3-N-acetylglucosaminyltransferase 2)
- Carns1 (carnosine synthase 1)
